rno03040 Spliceosome
Rattus norvegicus, miEAA, miRWalk Pathways mature

microRNAs (3):
- rno-miR-1-3p
- rno-miR-183-5p
- rno-miR-450a-5p
